InterPro Predicted Protein Domain Annotations
Organism: Homo sapiens
Source: Harmonizome
Protein domains predicted for gene products based on sequence similarity to known domain signatures

Glycoside hydrolase, families 57/38, central domain: MAN2A1, MAN2A2, MAN2B1, MAN2B2, MAN2C1
Interleukin-17, chordata: IL17A, IL17B, IL17C, IL17D, IL17F
Mitochondrial import inner membrane translocase subunit Tim10/Tim12: TIMM10
FAM198 family: GASK1A, GASK1B
DnaJ-like protein C11, C-terminal: DNAJC11
Rad21/Rec8-like protein, C-terminal: RAD21, RAD21L1, REC8
Bacterial Fmu (Sun)/eukaryotic nucleolar NOL1/Nop2p, conserved site: NOP2, NSUN6
Pyruvate/Phosphoenolpyruvate kinase-like domain: CLYBL, PKLR, PKM
Domain of unknown function DUF2428, death-receptor-like: THADA
Sodium/calcium exchanger, isoform 1: SLC8A1
TIP41-like protein: TIPRL
KRAB domain C2H2 zinc finger family: KRABD4, KRABD5, ZNF747, ZNF862
Shugoshin, C-terminal: SGO1
Spt5 C-terminal domain: SRRM2, SUPT5H
Mrp/NBP35 ATP-binding protein: NUBP1, NUBP2, NUBPL
GTP-binding protein TrmE, N-terminal: GTPBP3
Receptor-transporting protein/CXXC-type zinc finger protein 11: RTP1, RTP2, RTP3, RTP4, RTP5
Polycomb protein ASX/ASX-like: ASXL1, ASXL2, ASXL3
Synapsin, phosphorylation site: SYN1, SYN2, SYN3
Bax inhibitor-1: GHITM
Acyl-CoA oxidase: ACOX1, ACOX2, ACOX3
Acetoacetyl-CoA synthase: AACS
Interleukin-1 alpha: IL1A
RAP domain: FASTK, FASTKD1, FASTKD2, FASTKD3, FASTKD5, FASTKD4
Fos-related antigen 1: FOSL1
Retinal cGMP phosphodiesterase, gamma subunit: PDE6G, PDE6H
Mini-chromosome maintenance complex-binding protein: MCMBP
PTS EIIA type-2 domain: SLC4A11
Sarcoglycan complex subunit protein: SGCB, SGCD, SGCG, SGCZ
Pyrroline-5-carboxylate reductase: NOXRED1, PYCR1, PYCR2, PYCR3
